GO term: 7-methylguanosine RNA capping
Species: Candidozyma auris
Database: Gene Ontology annotations
Description: The sequence of enzymatic reactions by which the RNA 5' cap structure, an inverted 7-methylguanosine linked via a 5'-5' triphosphate bridge (m7G(5')ppp(5')X) to the first transcribed residue, is added to a nascent transcript. Additional methylation can occur on the ribose sugars of the first and second nucleotides adjacent to the m7G nRNA cap. These methylations are often referred to as N6,2'-O-dimethyladenosine (m6,2A) and N6,2'-O-dimethylguanosine (m6,2G), respectively.
Identifier: GO:0009452
Synonyms: m(7)G RNA capping
Parent terms: is a RNA capping
Child terms with annotated genes: 7-methylguanosine mRNA capping (1)
Aspect: biological process
Evidence codes: IEA electronic annotation

Genes annotated directly: acts upstream of or within, IEA (5):
- B9J08_000352
- B9J08_000979
- B9J08_004874
- CJI97_000352
- CJI97_002618

Further genes annotated to more specific terms (1):
CJI97_004578
